Organism: Mus musculus
Source: miEAA, GO Annotations mature

microRNAs (1):
mmu-miR-29b-3p

microRNA set: cellular response to mechanical stimulus (GO:0071260)
